Organism: Dictyostelium discoideum
Source: Gene Ontology annotations
Aspect: molecular function
Evidence codes: IBA biological aspect of ancestor; IEA electronic annotation; ISS sequence or structural similarity

Genes annotated directly (2):
- g6pd-1 (glucose 6-phosphate-1-dehydrogenase): enables, IEA; ISS; IBA
- g6pd-2 (glucose 6-phosphate-1-dehydrogenase): enables, IEA; ISS; IBA

GO term: glucose-6-phosphate dehydrogenase activity
Catalysis of the reaction: D-glucose 6-phosphate + NADP+ = D-glucono-1,5-lactone 6-phosphate + NADPH + H+.
Identifier: GO:0004345
Synonyms: 6-phosphoglucose dehydrogenase activity; D-glucose 6-phosphate dehydrogenase activity; G6PDH; glucose 6-phosphate dehydrogenase (NADP) activity; glucose-6-phosphate 1-dehydrogenase activity; NADP-dependent glucose 6-phosphate dehydrogenase activity
Parent terms: is a oxidoreductase activity, acting on the CH-OH group of donors, NAD or NADP as acceptor
